Gene list: transcriptionally active chromatin (GO:0035327)
Species: Saccharomyces cerevisiae
Database: YeastEnrichr library GO Cellular Component 2018
Set type: genes annotated to a Gene Ontology cellular component

Genes (9):
CDC73 CTR9 PAF1 RTF1 RTG2 SPT6 THP1 THP3 YJR084W
